Organism: Drosophila melanogaster
Source: Alliance of Genome Resources disease annotations
Evidence codes: IEA electronic annotation

Associated genes (1):
- MRP (Multidrug-Resistance like Protein 1): implicated via orthology, IEA based on ABCC1 (Hsa)

Disease: autosomal dominant nonsyndromic deafness 77
An autosomal dominant nonsyndromic deafness that has material basis in heterozygous mutation in the ABCC1 gene on chromosome 16p13.11.
Identifier: DOID:0112168
Synonyms: ABCC1-RELATED CONDITION; autosomal dominant deafness 77; DFNA77; HEARING LOSS, AUTOSOMAL DOMINANT 77
Parent terms: is a autosomal dominant nonsyndromic deafness
